Set: hsa-miR-1226-3p
Species: Homo sapiens
Database: Harmonizome dataset MiRTarBase microRNA Targets
Link: http://mirtarbase.mbc.nctu.edu.tw/php/detail.php?mirtid=MIRT005492
Set type: microRNA
Association: target gene-microRNA associations from low-throughput or high-throughput microRNA targeting studies
Measurement: association by data aggregation

Genes (130):
- IGF1R (insulin like growth factor 1 receptor)
- ZNF629 (zinc finger protein 629)
- NDUFV3 (NADH:ubiquinone oxidoreductase subunit V3)
- PIM2 (Pim-2 proto-oncogene, serine/threonine kinase)
- PIP5K1A (phosphatidylinositol-4-phosphate 5-kinase type 1 alpha)
- UBE2Q1 (ubiquitin conjugating enzyme E2 Q1)
- SLC1A5 (solute carrier family 1 member 5)
- PKN3 (protein kinase N3)
- XYLT2 (xylosyltransferase 2)
- SORBS2 (sorbin and SH3 domain containing 2)
- RBM10 (RNA binding motif protein 10)
- ITPR3 (inositol 1,4,5-trisphosphate receptor type 3)
- AKIP1 (A-kinase interacting protein 1)
- RPL36A (ribosomal protein L36a)
- H4C3 (H4 clustered histone 3)
- DDT (D-dopachrome tautomerase)
- NDRG3 (NDRG family member 3)
- JUNB (JunB proto-oncogene, AP-1 transcription factor subunit)
- AKR1B1 (aldo-keto reductase family 1 member B)
- INTS11 (integrator complex subunit 11)
- ASTL (astacin like metalloendopeptidase)
- MBTPS2 (membrane bound transcription factor peptidase, site 2)
- RABGGTB (Rab geranylgeranyltransferase subunit beta)
- EDC4 (enhancer of mRNA decapping 4)
- PIK3R4 (phosphoinositide-3-kinase regulatory subunit 4)
- SGPL1 (sphingosine-1-phosphate lyase 1)
- UBE2A (ubiquitin conjugating enzyme E2 A)
- KDM2A (lysine demethylase 2A)
- GALNT2 (polypeptide N-acetylgalactosaminyltransferase 2)
- AP2M1 (adaptor related protein complex 2 subunit mu 1)
- CEBPA (CCAAT enhancer binding protein alpha)
- AAMP (angio associated migratory cell protein)
- H4C2 (H4 clustered histone 2)
- RACK1 (receptor for activated C kinase 1)
- KIAA1671 (KIAA1671)
- NOP2 (NOP2 nucleolar protein)
- LTAP1 (lipid transport auxiliary protein 1)
- PFKL (phosphofructokinase, liver type)
- KIF4B (kinesin family member 4B)
- ADAR (adenosine deaminase RNA specific)
- ZNF395 (zinc finger protein 395)
- QPRT (quinolinate phosphoribosyltransferase)
- RCC2 (regulator of chromosome condensation 2)
- EEF1A1 (eukaryotic translation elongation factor 1 alpha 1)
- NCKIPSD (NCK interacting protein with SH3 domain)
- SCAMP1 (secretory carrier membrane protein 1)
- EPB41L1 (erythrocyte membrane protein band 4.1 like 1)
- BLMH (bleomycin hydrolase)
- HSPB8 (heat shock protein family B (small) member 8)
- EIF3C (eukaryotic translation initiation factor 3 subunit C)
- NDUFA5 (NADH:ubiquinone oxidoreductase subunit A5)
- GPBP1L1 (GC-rich promoter binding protein 1 like 1)
- ZBTB7B (zinc finger and BTB domain containing 7B)
- CCDC47 (coiled-coil domain containing 47)
- ACTG1 (actin gamma 1)
- ZBTB4 (zinc finger and BTB domain containing 4)
- GPAT4 (glycerol-3-phosphate acyltransferase 4)
- HSP90AA1 (heat shock protein 90 alpha family class A member 1)
- WDR1 (WD repeat domain 1)
- DUT (deoxyuridine triphosphatase)
- RPL35 (ribosomal protein L35)
- ZDHHC4 (zDHHC palmitoyltransferase 4)
- ZBTB40 (zinc finger and BTB domain containing 40)
- GIMAP8 (GTPase, IMAP family member 8)
- CHD3 (chromodomain helicase DNA binding protein 3)
- CTNNB1 (catenin beta 1)
- CKAP4 (cytoskeleton associated protein 4)
- MRPS26 (mitochondrial ribosomal protein S26)
- SCAMP4 (secretory carrier membrane protein 4)
- CSDE1 (cold shock domain containing E1)
- TMEM25 (transmembrane protein 25)
- ASCC3 (activating signal cointegrator 1 complex subunit 3)
- CMTR1 (cap methyltransferase 1)
- PSMB2 (proteasome 20S subunit beta 2)
- CYB5B (cytochrome b5 type B)
- HSPA1B (heat shock protein family A (Hsp70) member 1B)
- ATP2A2 (ATPase sarcoplasmic/endoplasmic reticulum Ca2+ transporting 2)
- UQCC1 (ubiquinol-cytochrome c reductase complex assembly factor 1)
- PRPF6 (pre-mRNA processing factor 6)
- CNTNAP3 (contactin associated protein family member 3)
- SHISAL1 (shisa like 1)
- EXOC8 (exocyst complex component 8)
- BIRC5 (baculoviral IAP repeat containing 5)
- LIMS1 (LIM zinc finger domain containing 1)
- AVL9 (AVL9 cell migration associated)
- RABL6 (RAB, member RAS oncogene family like 6)
- PBRM1 (polybromo 1)
- BAG6 (BAG cochaperone 6)
- KARS1 (lysyl-tRNA synthetase 1)
- GCN1 (GCN1 activator of EIF2AK4)
- IRAK1 (interleukin 1 receptor associated kinase 1)
- TM9SF4 (transmembrane 9 superfamily member 4)
- RPA2 (replication protein A2)
- PANK3 (pantothenate kinase 3)
- TUBB4B (tubulin beta 4B class IVb)
- SUN2 (Sad1 and UNC84 domain containing 2)
- LONRF1 (LON peptidase N-terminal domain and ring finger 1)
- ACIN1 (apoptotic chromatin condensation inducer 1)
- SIMC1 (SUMO interacting motifs containing 1)
- SLC35F6 (solute carrier family 35 member F6)
- PPIA (peptidylprolyl isomerase A)
- ERCC2 (ERCC excision repair 2, TFIIH core complex helicase subunit)
- SACS (sacsin molecular chaperone)
- P3H4 (prolyl 3-hydroxylase family member 4 (inactive))
- IDH1 (isocitrate dehydrogenase (NADP(+)) 1)
- MCM2 (minichromosome maintenance complex component 2)
- EHHADH (enoyl-CoA hydratase and 3-hydroxyacyl CoA dehydrogenase)
- TBX3 (T-box transcription factor 3)
- IPO7 (importin 7)
- ATP6AP2 (ATPase H+ transporting accessory protein 2)
- ALDH1B1 (aldehyde dehydrogenase 1 family member B1)
- ATXN2 (ataxin 2)
- HSPA9 (heat shock protein family A (Hsp70) member 9)
- SLC25A39 (solute carrier family 25 member 39)
- FAM3C (FAM3 metabolism regulating signaling molecule C)
- CENPF (centromere protein F)
- MUC1 (mucin 1, cell surface associated)
- TUBB4A (tubulin beta 4A class IVa)
- PAF1 (PAF1 component of Paf1/RNA polymerase II complex)
- CABIN1 (calcineurin binding protein 1)
- GLUD2 (glutamate dehydrogenase 2)
- ABHD14B (abhydrolase domain containing 14B)
- CTDNEP1 (CTD nuclear envelope phosphatase 1)
- TBX18 (T-box transcription factor 18)
- FAM168B (family with sequence similarity 168 member B)
- RBM27 (RNA binding motif protein 27)
- TOP2A (DNA topoisomerase II alpha)
- USP24 (ubiquitin specific peptidase 24)
- UBE2G1 (ubiquitin conjugating enzyme E2 G1)
- RLIG1 (RNA 5'-phosphate and 3'-OH ligase 1)
